MP_DECREASED_CIRCULATING_POTASSIUM_LEVEL
Mus musculus, MSigDB 2026.2.Mm, Mammalian Phenotype Ontology

less than the normal concentration in the blood of this alkaline metallic element, the most abundant intracellular ion; anomalies in the extracellular (circulating) concentration have important implications for the function of excitable tissues, such as nerve and muscle

Exact source: MP:0005628

Members (52):
Gstcd, Exph5, Tgfb1, Scnn1b, Tigit, Rhcg, Atp6v0a4, Tmem68, Clcnkb, Cyp11b2, Pdgfd, Pycr2, Ralgapb, Plekhh1, Sms, 3425401B19Rik, Cyp11b1, Adamts16, Cdkl2, Bsnd, Sik3, Slc26a3, Ccdc57, Abca17, Slc25a21,
Hnf4a, Dusp4, Myl12b, Snx5, Car2, Tomt, Phex, Pitpnm1, Atp12a, Hsd11b2, Kcne1, Myo6, Cybc1, Slc12a3, Il4i1, Optn, Gper1, Ppp2r2b, Chd7, Themis2, Ttll3, Stk39, Il13ra2, Wnk4, Brpf3,
Kel, Cps1
